Organism: Homo sapiens
Source: Harmonizome dataset GEO Signatures of Differentially Expressed Genes for Diseases
Set type: disease perturbation
Association: gene-disease associations by differential expression of gene following disease perturbation
Measurement: gene expression by microarray

Increased expression (300):
RBMS1, KLHL9, NAB1, NFKBIA, STAT3, TMED3, GGPS1, MAPKAPK5, S100A4, SRSF9, KIF9, YES1, NPC2, LUM, STK39, LZTFL1, MRPS18A, VPS26A, GPHN, AP1AR, KIT, PHB2, RNF6, SNAP91, VMA22,
MAD2L1, CASP6, CASP4, PRPS1, GRIA1, PIAS1, HTR7, EEA1, HNRNPUL2, RPL7, ALDOA, LRPAP1, IL15, HLA-DQA1, SRI, PFKM, UBL5, RNF167, GOLPH3, MEA1, TXN, IMPA1, ATG12, TRAPPC2L, PRKCSH,
ZC3H14, MRPL48, CRYL1, TBX15, DYNC1I1, NSUN2, RTRAF, NOP53, STRN3, B2M, GTF2H4, PRNP, AKIRIN1, SHMT1, HLA-DQB1, TRIB3, RPL5, S100A13, SLC3A2, DCTPP1, DTX2, DOK1, TRIAP1, HNRNPA2B1, CDC42SE2,
HLA-DRB5, TRAPPC4, SNCG, ANAPC13, HAL, C8G, TM2D1, SNAP47, PRG2, BOK, S100A6, ERG28, CDK5R1, DAP, HSPA5, DLX5, DNAJC8, MARCHF5, RPP30, PRPF38B, CPSF3, UBE2I, HDAC2, PDCD2, CCR7,
POLR2K, RPL10, HINT1, NUBP1, JKAMP, INTS8, ALAS2, TUBA3E, SEC24B, LIMS1, EPYC, SERPINB9, MCM10, WEE1, TMEM62, VPS45, SLC18A3, PRKCZ, RPL7A, VPS26C, IFT172, PAX2, RPL10A, H2BC3, PTPN13,
IGFBP4, ITGA6, ATP6AP1, ING1, EPS15L1, ASNS, SYF2, EOMES, NICN1, RALB, PRKCA, PGK1, DCTN5, GDAP1, MRPS14, ORC5, MRPL13, MINPP1, PPP6C, STAG2, BMP2K, ZNF282, VPS16, AAAS, IL1R2,
TRAF4, PIP4K2C, MYDGF, JAK1, THOP1, RHOA, LY9, SOWAHC, MPHOSPH10, STAM, TMEM70, MMP16, CDC26, PACRGL, EXOC8, MTCH2, SFXN4, SP3, RO60, AKAP12, HMGCS2, HLA-G, MRPL24, SNRPB2, CMTM7,
PCCB, COL14A1, NEURL3, DIP2B, BBS9, ABHD16A, KITLG, OSTF1, MRPS24, TPD52L2, RBMX, GAA, IL7, ANGEL2, LAMP2, MRPL51, CNDP2, PTPN1, CCNF, CYB5R4, SMNDC1, DPH5, TIMM44, LTAP1, TRIM13,
FKBP2, MDFI, PRKCD, COL19A1, RGS3, YIF1A, SERINC3, RRAGC, GRK5, CSF2RA, FBN2, MRPL17, AEBP2, ZNF467, ZNF706, PDLIM1, HAGH, SEL1L, IL1RN, RAP1A, IL4, WARS1, RPLP0, CTLA4, ARIH1,
PCNA, RYK, COX7A2L, RNF20, TRAPPC1, GNPDA1, RAB14, MCFD2, SON, LOC93432, HLA-DOA, TMEM179B, TOR1B, TBC1D21, DLG1, DNAJC2, MRPL45, ABLIM1, MICOS13, DOCK9, ITGA5, AKAP8L, GTF2E2, UBL3, C1QBP,
MRPL2, IFI35, ERO1B, KLHDC4, DAPK2, RALA, PGM1, MRPL18, FKBP11, RETREG1, FCRLA, RAE1, RPRM, SENP6, FSIP1, HBS1L, HERC4, ME1, ANTXR2, RAB4B, NFIA, MAP4K4, SPOCK1, TPI1, NCF2,
LY75, PON1, HNRNPC, HNF1B, MAF1, PSMD7, BST1, TMPO, WNT3, TMED10, TOMM70, INSM1, RNF11, TST, SEM1, ADPRM, ACTR6, BET1L, NSMCE3, ALG5, APC, PDCD2L, SLC66A3, RER1, RAD50

Decreased expression (300):
PTPRE, HNRNPAB, FABP2, RAB4A, CDC25A, NR4A1, UBE2N, PGLYRP1, GFI1B, DMBT1, NPY, H19, CCK, H1-6, HOPX, VIPR1, SYAP1, NOTCH3, SLC6A13, AHCY, SPIC, NDUFC1, ZP1, INS, NFIB,
FKBP4, CCRL2, DSTN, TFF3, REG3A, ITIH3, FGB, ZNHIT3, NEDD4L, TH, GFRA3, AKR1B10, AMPD3, APOC2, ANK1, PTX3, CLN6, CDC6, FN1, ID2, PPFIBP2, TAC1, RIPOR2, SLC2A2, ATF3,
HHEX, CTC1, PSTPIP1, NODAL, IGF2, CAPN5, PNPT1, APOA1, VEGFD, CXCR4, BGN, RGS16, SULT1B1, SERPINA10, STAT4, DNM1, CYP19A1, ARL4D, NDRG2, MBL2, BEX4, KRT12, ATOH1, ST3GAL1, RAPSN,
PTHLH, SLC39A8, CUZD1, XPC, SYTL4, FCER1A, ABCB4, FKBP9, ELL2, CGA, RNF166, CKB, TTL, MUC5AC, FAAH, SERPIND1, DTD1, ADH7, IFIH1, ALDOB, POMGNT1, MAPT, KRT32, CREM, LBP,
LDHB, CHEK2, YJU2, PSEN1, CXCL2, SLC1A1, VAPA, TANC1, ACE2, FEZ2, HIVEP3, CXCL3, EIF4G1, HTATIP2, KCNQ1, TXNRD1, HBZ, HACL2, ALOX15, ZNF703, SLC30A1, SMS, IL12B, CNOT6L, PCDHA13,
RAP2B, RFC2, ACAA1, IL5, CBX6, KRT84, CTRB2, SLC67A1, MLX, MUC13, CRABP1, MYOM1, PHTF2, ATP7A, HSD17B11, UGP2, CENPV, SEMA4F, SELP, GSTM3, ADAMDEC1, RAB31, IL6ST, PRSS1, SERPINB6,
BBLN, CELA2A, TBXT, FOXA3, MYO1B, AGPAT1, FAM171A1, CBLIF, CYP51A1, TAC3, SAAL1, CCN4, PTGDS, KMT5C, MMP14, GBX2, NANOG, SMYD1, PCSK4, GCGR, FABP6, FABP3, COL18A1, MPP7, UCP1,
SAA1, BTRC, IGFBP6, ACTC1, TCL1A, GAS2, SERPING1, GIP, LY6E, GABARAPL1, ANG, RECQL, KHDC1L, CLEC4F, FXYD3, MAP3K3, TMED4, POMC, CAMP, CCL3L3, PPY, CYP1A1, ODC1, TAGLN2, SIAH2,
SLC35E4, SLC30A3, RBP4, MIS18A, KRTAP13-2, TES, SPP1, SPRR1A, COL8A1, MPO, GLUL, TCN2, EMP2, G6PC1, GPLD1, MYO7A, DDHD2, APEX1, MORC4, TXN2, SLC25A28, FMO1, PROCR, UBE2V1, TCEA2,
SIX2, CDH11, SMARCAD1, MOBP, SCG3, MAP2K3, NDUFB8, INTS7, MYOC, GPX3, AURKA, SSTR2, ENTPD5, MDH2, ELAC2, RLN1, GOLIM4, CMTM4, TFAP2C, SSR1, SOX2, SOWAHA, CLU, CALML4, SERPINA1,
SLPI, FABP9, PTPRF, DPPA5, MYT1, LGALS9B, PPP2R1B, DRD2, PIM2, LATS2, ID3, DPEP1, SDC1, HCK, SCG2, EHF, ADSS1, KL, CTPS1, MLF1, PRDX6, NOP58, MLPH, APOF, CCL5,
RHOJ, GNB5, KCNK2, CDKN2B, UNC13B, GABBR1, E2F3, GABRR2, SLC22A4, PAX1, IFIT3, ENPP2, OCM, GAST, ANXA2, SLC44A1, IBSP, CDK18, CDR2, CLEC3B, GPN2, RHOU, RSAD2, CBR1, DCAF12

Gene set: APECED - Autoimmune polyendocrinopathy-candidiasis-ectodermal dystrophy_Thymic epithelial cell_GSE85
Study: GSE85
Link: http://www.ncbi.nlm.nih.gov/geo/query/acc.cgi?acc=GSE85
